Organism: Dictyostelium discoideum
Source: Gene Ontology annotations
Aspect: biological process
Evidence codes: IEA electronic annotation

Genes annotated directly (3):
- DDB_G0274735 (hypothetical protein): involved in, IEA
- DDB_G0287427 (hypothetical protein): involved in, IEA
- gdcA (gp64 and disintegrin-like, cysteine-rich protein): involved in, IEA

GO term: negative regulation of Wnt signaling pathway
Any process that stops, prevents, or reduces the frequency, rate or extent of the Wnt signaling pathway.
Identifier: GO:0030178
Synonyms: down regulation of frizzled signaling pathway; down regulation of Wnt receptor signaling pathway; down-regulation of frizzled signaling pathway; down-regulation of Wnt receptor signaling pathway; downregulation of frizzled signaling pathway; downregulation of Wnt receptor signaling pathway
Parent terms: is a negative regulation of signal transduction; is a regulation of Wnt signaling pathway
Regulates: negatively regulates Wnt signaling pathway
